Elf5 (E74-like factor 5) (part 1 of 3)
Mus musculus, TFLink, small- and large-scale evidence

Targets (10621):
1110004F10Rik, 1700001O22Rik, 1700010I14Rik, 1700012B07Rik, 1700020L13Rik, 1700025C18Rik, 1700056E22Rik, 1700064H15Rik, 1700069L16Rik, 1700122O11Rik, 1810010H24Rik, 1810024B03Rik, 1810062G17Rik, 1810065E05Rik, 2010315B03Rik, 2210016L21Rik, 2310022A10Rik, 2310034G01Rik, 2310057M21Rik, 2310061I04Rik, 2410002F23Rik, 2510039O18Rik, 2610021A01Rik, 2610318N02Rik, 2700049A03Rik,
2810021J22Rik, 2810408A11Rik, 3110001I22Rik, 3110070M22Rik, 3300002I08Rik, 4833439L19Rik, 4930503B20Rik, 4930503L19Rik, 4930519G04Rik, 4930519P11Rik, 4930522L14Rik, 4930523C07Rik, 4930524J08Rik, 4930544D05Rik, 4930553M12Rik, 4930558K02Rik, 4933406P04Rik, 4933407L21Rik, 4933415A04Rik, 4933424G06Rik, 4933427D14Rik, 4933430I17Rik, 6030452D12Rik, 6430548M08Rik, 9130008F23Rik,
9130213A22Rik, 9130230L23Rik, 9430015G10Rik, 9530068E07Rik, A130057D12Rik, A2ml1, A330017A19Rik, A430033K04Rik, A630001G21Rik, A630023A22Rik, A730015C16Rik, A730061H03Rik, A830005F24Rik, A930002H24Rik, A930004D18Rik, A930033H14Rik, AA474408, AA986860, Aaas, Aadac, Aagab, Aak1, Aamdc, Aamp, Aanat,
Aar2, Aars1, Aars2, Aarsd1, Aasdh, Aasdhppt, Aass, Aatf, Aatk, AB124611, Abca1, Abca17, Abca3, Abca4, Abca6, Abca8b, Abcb10, Abcb1b, Abcb7, Abcb8, Abcb9, Abcc1, Abcc10, Abcc2, Abcc3,
Abcd1, Abcd3, Abcd4, Abce1, Abcf1, Abcf2, Abcf3, Abcg2, Abcg5, Abhd10, Abhd11, Abhd12, Abhd13, Abhd14a, Abhd14b, Abhd16a, Abhd16b, Abhd17a, Abhd17b, Abhd17c, Abhd18, Abhd3, Abhd4, Abhd5, Abhd8,
Abi1, Abi2, Abi3, Abitram, Abl1, Abl2, Ablim1, Ablim2, Ablim3, Abr, Abra, Abracl, Abraxas1, Abraxas2, Abt1, Abtb1, Abtb2, Abtb3, Acaa1a, Acaa2, Acaca, Acacb, Acad10, Acad11, Acad12,
Acad8, Acad9, Acadl, Acadm, Acads, Acadsb, Acap2, Acap3, Acat1, Acat2, Acat3, Acbd3, Acbd4, Acbd5, Acbd6, Accs, Acd, Ace2, Acer1, Acer2, Acer3, Ache, Acin1, Ackr3, Ackr4,
Acly, Aco1, Aco2, Acot1, Acot11, Acot13, Acot2, Acot4, Acot7, Acot8, Acox1, Acox2, Acox3, Acp1, Acp2, Acp5, Acp6, Acp7, Acrbp, Acsbg1, Acsf2, Acsf3, Acsl1, Acsl3, Acsl4,
Acsl5, Acss1, Acss2, Actb, Actg1, Actl6a, Actn1, Actn2, Actn3, Actn4, Actr10, Actr1a, Actr1b, Actr2, Actr3, Actr6, Actr8, Acvr1, Acvr1b, Acvr2a, Acvr2b, Acvrl1, Acy1, Acy3, Acyp1,
Adam10, Adam15, Adam17, Adam28, Adam33, Adam9, Adamts1, Adamts17, Adamts3, Adamts4, Adamts5, Adamts6, Adamtsl2, Adamtsl3, Adamtsl4, Adamtsl5, Adap2, Adar, Adat1, Adat2, Adat3, Adck1, Adck2, Adck5, Adcy10,
Adcy9, Add1, Adgra3, Adgrb1, Adgrb2, Adgre4, Adgre5, Adgrf1, Adgrf3, Adgrf5, Adgrg1, Adgrg7, Adgrl2, Adgrl3, Adh5, Adh6b, Adh7, Adhfe1, Adi1, Adig, Adipor2, Adk, Adnp, Adnp2, Ado,
Adora2b, Adpgk, Adprh, Adprm, Adprs, Adrb2, Adrm1, Adsl, Adss2, Adtrp, Aebp2, Aen, Afdn, Aff1, Aff4, Afg1l, Afg2a, Afmid, Afp, Aftph, Aga, Agap1, Agap2, Agap3, Agbl3,
Agbl5, Agfg1, Agfg2, Aggf1, Agk, Agl, Agmo, Ago1, Ago3, Ago4, Agpat1, Agpat2, Agpat3, Agpat4, Agpat5, Agps, Agrn, Agrp, Agt, Agtpbp1, Agtrap, Agxt, Ahctf1, Ahcyl1, Ahcyl2,
Ahdc1, Ahi1, Ahnak, Ahsa1, Ahsa2, Ahsg, AI987944, Aida, Aifm1, Aifm3, Aig1, Aimp1, Aimp2, Aip, Aire, Airim, Ajuba, Ak1, Ak2, Ak4, Ak5, Ak6, Ak9, Akap1, Akap10,
Akap11, Akap13, Akap4, Akap7, Akap8, Akap8l, Akip1, Akirin1, Akirin2, Akna, Akr1a1, Akr1b1, Akr1b10, Akr1e1, Akt1, Akt1s1, Akt2, Aktip, Alad, Alas1, Alcam, Aldh16a1, Aldh18a1, Aldh1l2, Aldh2,
Aldh3a2, Aldh3b1, Aldh3b2, Aldh4a1, Aldh6a1, Aldh9a1, Aldoa, Aldob, Aldoc, Alg1, Alg10, Alg11, Alg12, Alg13, Alg14, Alg2, Alg3, Alg5, Alg6, Alg8, Alg9, Alkbh1, Alkbh2, Alkbh3, Alkbh4,
Alkbh5, Alkbh6, Alkbh7, Alkbh8, Alox12, Alox12e, Alox15, Alox5ap, Alox8, Aloxe3, Alpk1, Als2, Als2cl, Alyreffm1, Amacr, Ambra1, Amd1, Amdhd2, Amer1, Amhr2, Amigo1, Amigo2, Amigo3, Ammecr1, Ammecr1l,
Amn1, Amotl1, Amotl2, Ampd2, Ampd3, Amt, Amz1, Amz2, Anapc1, Anapc10, Anapc13, Anapc15, Anapc16, Anapc4, Anapc5, Anapc7, Ang, Ang2, Angel1, Angel2, Angpt1, Angptl2, Angptl4, Angptl7, Ank1,
Ank2, Ank3, Ankdd1b, Ankfy1, Ankhd1, Ankib1, Ankk1, Ankle1, Ankle2, Ankra2, Ankrd10, Ankrd12, Ankrd13a, Ankrd13c, Ankrd13d, Ankrd16, Ankrd17, Ankrd2, Ankrd22, Ankrd24, Ankrd26, Ankrd27, Ankrd28, Ankrd37, Ankrd39,
Ankrd40, Ankrd42, Ankrd46, Ankrd52, Ankrd54, Ankrd9, Anks1, Anks3, Ankzf1, Anln, Ano1, Ano10, Ano4, Ano6, Ano7, Ano8, Ano9, Anp32b, Antkmt, Anxa1, Anxa11, Anxa2r2, Anxa4, Anxa5, Anxa7,
Aoc1, Aox1, Aox3, Ap1ar, Ap1b1, Ap1g1, Ap1g2, Ap1m1, Ap1m2, Ap1s1, Ap1s2, Ap1s3, Ap2a1, Ap2b1, Ap2m1, Ap2s1, Ap3b1, Ap3d1, Ap3m1, Ap3s1, Ap3s2, Ap4b1, Ap4e1, Ap4m1, Ap4s1,
Ap5b1, Ap5m1, Ap5s1, Ap5z1, Apaf1, Apba3, Apbb1ip, Apbb2, Apbb3, Apc, Apeh, Apex1, Apex2, Aph1a, Aph1b, Api5, Apip, Aplf, Aplp2, Apmap, Apob, Apobec1, Apobec3, Apobr, Apol6,
Apol7a, Apol8, Apoo, Apool, Appl2, Aprt, Aptx, Aqp9, Aqr, Araf, Arap1, Arb2a, Arcn1, Arel1, Arf1, Arf2, Arf3, Arf4, Arf6, Arfgap1, Arfgap2, Arfgap3, Arfgef1, Arfip1, Arfip2,
Arg1, Arg2, Arhgap1, Arhgap10, Arhgap11a, Arhgap12, Arhgap17, Arhgap18, Arhgap19, Arhgap20, Arhgap21, Arhgap22, Arhgap23, Arhgap25, Arhgap26, Arhgap27, Arhgap28, Arhgap31, Arhgap32, Arhgap35, Arhgap39, Arhgap9, Arhgdia, Arhgdib, Arhgef1,
Arhgef10l, Arhgef11, Arhgef12, Arhgef16, Arhgef17, Arhgef18, Arhgef19, Arhgef2, Arhgef26, Arhgef28, Arhgef3, Arhgef38, Arhgef40, Arhgef5, Arhgef6, Arhgef7, Arhgef9, Arid1a, Arid1b, Arid2, Arid3a, Arid3b, Arid4a, Arid4b, Arid5a,
Arid5b, Arih1, Arih2, Ark2c, Ark2n, Arl1, Arl11, Arl13b, Arl14ep, Arl15, Arl16, Arl2, Arl2bp, Arl3, Arl4a, Arl4c, Arl4d, Arl5a, Arl5b, Arl6, Arl6ip1, Arl6ip4, Arl6ip5, Arl6ip6, Arl8a,
Arl8b, Armc1, Armc10, Armc6, Armc7, Armc8, Armc9, Armcx5, Armh1, Armh3, Arnt, Arpc1a, Arpc1b, Arpc2, Arpc3, Arpc4, Arpc5l, Arpin, Arpp19, Arrb1, Arrb2, Arrdc1, Arrdc2, Arrdc3, Arrdc4,
Arsa, Arsi, Arsk, Art5, Arv1, Arvcf, Arxes1, Arxes2, As3mt, Asah1, Asap1, Asap3, Asb1, Asb10, Asb13, Asb15, Asb3, Asb4, Asb6, Asb7, Asb8, Ascc1, Ascc2, Asf1a, Asf1b,
Ash1l, Ash2l, Asic3, Asl, Asns, Asnsd1, Aspg, Asph, Aspm, Asprv1, Aspscr1, Asrgl1, Ass1, Aste1, Asxl1, Asxl2, Atad1, Atad2, Atad2b, Atad3a, Atad5, Atat1, Ate1, Atf2, Atf3,
Atf4, Atf5, Atf6, Atf6b, Atf7, Atf7ip, Atg10, Atg101, Atg12, Atg13, Atg14, Atg16l1, Atg2a, Atg3, Atg4a, Atg4b, Atg4d, Atg5, Atg7, Atg9a, Atg9b, Atic, Atl2, Atl3, Atm,
Atmin, Atn1, Atosa, Atosb, Atox1, Atp10b, Atp10d, Atp11a, Atp11b, Atp11c, Atp13a1, Atp13a2, Atp13a3, Atp13a4, Atp13a5, Atp1a1, Atp1a2, Atp1b1, Atp1b2, Atp1b3, Atp23, Atp2a2, Atp2b1, Atp2b2, Atp2b4,
Atp2c1, Atp2c2, Atp5f1a, Atp5f1b, Atp5f1c, Atp5f1d, Atp5f1e, Atp5mc1, Atp5mc2, Atp5mc3, Atp5me, Atp5mf, Atp5mg, Atp5mj, Atp5mk, Atp5pb, Atp5pd, Atp5pf, Atp5po, Atp6ap2, Atp6v0a1, Atp6v0a2, Atp6v0b, Atp6v0c, Atp6v0d1,
Atp6v0e, Atp6v1a, Atp6v1b1, Atp6v1c1, Atp6v1c2, Atp6v1d, Atp6v1e1, Atp6v1f, Atp6v1g1, Atp6v1g2, Atp6v1h, Atp7a, Atp7b, Atp8a1, Atp8b1, Atp8b2, Atp8b5, Atp9b, Atpaf2, Atpsckmt, Atr, Atraid, Atrip, Atrn, Atrnl1,
Atrx, Atxn1l, Atxn2, Atxn2l, Atxn3, Atxn7, Atxn7l1, Atxn7l2, Atxn7l3, Atxn7l3b, AU040320, Auh, Aunip, Aup1, Aurka, Aurkaip1, Auts2, Avl9, Avpi1, Avpr2, AW146154, AW554918, Axdnd1, Axin1, Axin2,
Azgp1, Azi2, Azin1, B230217C12Rik, B230307C23Rik, B3galnt1, B3galnt2, B3galt1, B3galt2, B3galt4, B3galt5, B3galt6, B3gat3, B3gnt2, B3gnt3, B3gnt6, B3gnt7, B3gnt8, B430305J03Rik, B4galnt1, B4galnt3, B4galt1, B4galt3, B4galt5, B4galt7,
B4gat1, B930094E09Rik, B9d1, B9d2, Babam1, Babam2, Bacc1, Bace1, Bach1, Bad, Bag1, Bag2, Bag3, Bag4, Bag5, Bag6, Bahcc1, Bahd1, Baiap2, Baiap2l1, Bak1, Bambi, Banf1, Banp, Bap1,
Bard1, Barhl1, Batf2, Baz1a, Baz1b, Baz2a, Baz2b, BB014433, Bbc3, Bbip1, Bbox1, Bbs1, Bbs10, Bbs4, Bbs5, Bbs9, Bbx, BC016579, BC024978, BC025920, BC034090, BC035947, BC049762, BC051142, Bcam,
Bcan, Bcap31, Bcar3, Bcas1, Bcas2, Bcas3, Bcat2, Bccip, Bche, Bckdha, Bckdhb, Bckdk, Bcl10, Bcl11a, Bcl2, Bcl2a1a, Bcl2a1b, Bcl2a1c, Bcl2a1d, Bcl2l1, Bcl2l11, Bcl2l12, Bcl2l13, Bcl2l14, Bcl2l15,
Bcl2l2, Bcl3, Bcl6, Bcl6b, Bcl7c, Bcl9, Bclaf1, Bclaf3, Bcorl1, Bcr, Bcs1l, Bdh1, Bdh2, Bdp1, Becn1, Bend5, Bend6, Bend7, Best1, Bet1, Bet1l, Bex6, Bfar, Bglap3, Bgn,
Bhlha15, Bhlha9, Bhlhe40, Bicd2, Bicdl1, Bid, Bin1, Bin3, Birc2, Birc3, Birc5, Birc6, Bivm, Blcap, Blm, Blmh, Blnk, Bloc1s1, Bloc1s2, Bloc1s3, Bloc1s4, Bloc1s5, Bloc1s6, Bltp1, Bltp3a,
Bltp3b, Blvra, Blvrb, Blzf1, Bmal1, Bmal2, Bmf, Bmp1, Bmp15, Bmp2k, Bmp8a, Bmpr1a, Bms1, Bmyc, Bnip1, Bnip2, Bnip3l, Bnip5, Bnipl, Bod1, Bod1l, Bok, Bola1, Bola2, Bola3,
Bop1, Bora, Borcs6, Borcs7, Borcs8, Bpgm, Bpifb5, Bpnt1, Bpnt2, Bptf, Brap, Brat1, Brca1, Brca2, Brcc3, Brd1, Brd10, Brd2, Brd3, Brd4, Brd8, Brd9, Brf1, Brf2, Bri3,
Bricd5, Brip1, Brix1, Brk1, Brme1, Brms1, Brms1l, Brox, Brpf1, Brpf3, Brsk2, Brwd1, Brwd3, Bsdc1, Bsg, Bst1, Bst2, Btaf1, Btbd10, Btbd19, Btbd2, Btbd3, Btbd6, Btbd7, Btbd8,
Btc, Btd, Btf3, Btf3l4, Btg1, Btg2, Btg3, Btn1a1, Btrc, Bub1, Bub1b, Bub3, Bud13, Bud23, Bud31, Bzw1, Bzw2, C1d, C1galt1, C1qa, C1qbp, C1ql1, C1qtnf1, C1qtnf12, C1qtnf2,
C1qtnf5, C1rb, C1rl, C2, C2cd2, C2cd2l, C2cd3, C2cd4b, C2cd4d, C2cd5, C3, C5ar2, C730034F03Rik, Ca11, Ca13, Ca15, Ca6, Ca7, Ca9, Caap1, Cab39, Cab39l, Cabin1, Cables1, Cables2,
Cabp1, Cabp2, Cabp5, Cabyr, Cacfd1, Cacna1a, Cacna1c, Cacnb1, Cacnb2, Cacnb3, Cacng4, Cactin, Cacul1, Cacybp, Cad, Cadm1, Cadm4, Cadps2, Cage1, Cald1, Calhm5, Calhm6, Calm1, Calm2, Calm3,
Calml3, Calml4, Calr, Calr3, Calr4, Camk1, Camk1d, Camk2a, Camk2d, Camk2g, Camk2n1, Camkk2, Camkmt, Caml, Camp, Camsap1, Camsap2, Camta1, Camta2, Cand1, Cant1, Canx, Cap1, Capn10, Capn15,
Capn2, Capn5, Capn7, Caprin1, Capsl, Capza1, Capza2, Capzb, Card14, Card19, Card6, Card9, Carf, Carhsp1, Carinh, Carm1, Carmil1, Carnmt1, Cars1, Cars2, Casc3, Casd1, Cask, Caskin2, Casp1,
Casp12, Casp2, Casp3, Casp4, Casp6, Casp8, Casp8ap2, Casq1, Cass4, Cast, Castor1, Casz1, Cat, Catip, Catsper2, Catsperd, Catspere2, Catsperg1, Cav2, Cavin1, Cavin2, Cbarp, Cbfa2t2, Cbfa2t3, Cbfb,
Cbl, Cblb, Cblc, Cbll1, Cbln3, Cbr1, Cbr1b, Cbr2, Cbr4, Cbx1, Cbx5, Cbx6, Cbx7, Cbx8, Cby1, Cc2d1a, Cc2d1b, Cc2d2a, Ccar1, Ccar2, Ccdc107, Ccdc116, Ccdc117, Ccdc12, Ccdc120,
Ccdc121, Ccdc122, Ccdc124, Ccdc126, Ccdc127, Ccdc13, Ccdc134, Ccdc137, Ccdc138, Ccdc14, Ccdc146, Ccdc15, Ccdc150, Ccdc157, Ccdc159, Ccdc160, Ccdc162, Ccdc163, Ccdc167, Ccdc17, Ccdc170, Ccdc171, Ccdc174, Ccdc18, Ccdc180,
Ccdc181, Ccdc186, Ccdc191, Ccdc192, Ccdc25, Ccdc28a, Ccdc28b, Ccdc30, Ccdc32, Ccdc33, Ccdc34, Ccdc39, Ccdc40, Ccdc43, Ccdc47, Ccdc50, Ccdc51, Ccdc57, Ccdc59, Ccdc60, Ccdc61, Ccdc62, Ccdc69, Ccdc71, Ccdc71l,
Ccdc73, Ccdc77, Ccdc82, Ccdc83, Ccdc85b, Ccdc85c, Ccdc86, Ccdc87, Ccdc88a, Ccdc88b, Ccdc88c, Ccdc9, Ccdc90b, Ccdc92, Ccdc93, Ccdc97, Cchcr1, Ccin, Cck, Ccl2, Ccl20, Ccl25, Ccl27a, Ccl28, Ccl6,
Ccl7, Ccl9, Ccm2, Ccn1, Ccn2, Ccn3, Ccn4, Ccn5, Ccna2, Ccnb2, Ccnc, Ccnd2, Ccnd3, Ccndbp1, Ccnf, Ccng1, Ccng2, Ccnh, Ccni, Ccnk, Ccnl1, Ccnl2, Ccnt1, Ccnt2, Ccny,
Ccnyl1, Ccp110, Ccpg1, Ccr1l1, Ccr5, Ccr7, Ccrl2, Ccs, Ccsap, Ccser1, Ccser2, Cct2, Cct3, Cct4, Cct5, Cct6b, Cct7, Cct8, Ccz1, Cd14, Cd164, Cd1d1, Cd200r1, Cd209c, Cd24a,
Cd274, Cd276, Cd28, Cd2bp2, Cd300ld3, Cd300lf, Cd302, Cd320, Cd36, Cd37, Cd3g, Cd40, Cd46, Cd47, Cd52, Cd55, Cd59a, Cd59b, Cd68, Cd79b, Cd81, Cd82, Cd96, Cda, Cdadc1,
Cdan1, Cdc123, Cdc14a, Cdc14b, Cdc16, Cdc20, Cdc20b, Cdc23, Cdc25a, Cdc25b, Cdc25c, Cdc26, Cdc27, Cdc34, Cdc37, Cdc37l1, Cdc40, Cdc42, Cdc42bpa, Cdc42bpb, Cdc42ep2, Cdc42ep3, Cdc42ep4, Cdc42ep5, Cdc42se1,
Cdc45, Cdc50a, Cdc50b, Cdc5l, Cdc6, Cdc7, Cdc73, Cdca2, Cdca3, Cdca5, Cdca7, Cdca7l, Cdca8, Cdcp1, Cdcp2, Cdh1, Cdh17, Cdh23, Cdin1, Cdipt, Cdiptos, Cdk1, Cdk10, Cdk11b, Cdk12,
Cdk13, Cdk16, Cdk18, Cdk19, Cdk2, Cdk20, Cdk2ap1, Cdk4, Cdk5, Cdk5r1, Cdk5rap1, Cdk5rap2, Cdk5rap3, Cdk7, Cdk8, Cdk9, Cdkal1, Cdkl2, Cdkl3, Cdkn1a, Cdkn1b, Cdkn2aip, Cdkn2d, Cdkn3, Cdnf,
Cdon, Cdr1, Cdr2, Cdr2l, Cds1, Cds2, Cdt1, Cdv3, Cdx2, Cdyl, Ceacam1, Ceacam20, Cebpa, Cebpb, Cebpd, Cebpg, Cebpz, Cebpzos, Cel, Celf1, Celf3, Celsr2, Celsr3, Cemip2, Cenpa,
Cenpc1, Cenpe, Cenpf, Cenph, Cenpk, Cenpl, Cenpn, Cenpo, Cenpp, Cenpq, Cenps, Cenpu, Cenpx, Cep104, Cep112, Cep120, Cep126, Cep128, Cep131, Cep135, Cep152, Cep164, Cep170, Cep170b, Cep19,
Cep192, Cep20, Cep250, Cep290, Cep295, Cep350, Cep41, Cep44, Cep55, Cep57, Cep57l1, Cep63, Cep68, Cep70, Cep78, Cep83, Cep85, Cep85l, Cep89, Cep95, Cep97, Cept1, Cercam, Cers2, Cers3,
Cers5, Cert1, Ces1d, Cetn1, Cetn3, Cfap100, Cfap119, Cfap126, Cfap157, Cfap184, Cfap20, Cfap210, Cfap251, Cfap298, Cfap36, Cfap45, Cfap46, Cfap52, Cfap53, Cfap54, Cfap57, Cfap61, Cfap74, Cfap77, Cfap97,
Cfap97d1, Cfb, Cfdp1, Cfl1, Cflar, Cftr, Cggbp1, Cgn, Cgnl1, Cgrrf1, Chac1, Chac2, Chadl, Chaf1a, Chaf1b, Champ1, Chchd2, Chchd2l2, Chchd3, Chchd4, Chchd5, Chchd6, Chchd7, Chd1, Chd1l,
Chd2, Chd3, Chd6, Chd7, Chd8, Chd9, Chdh, Chek1, Chek2, Cherp, Chfr, Chi3l1, Chid1, Chka, Chkb, Chm, Chmp2a, Chmp2b, Chmp3, Chmp4b, Chmp4c, Chmp5, Chmp6, Chmp7, Chordc1,
Chp1, Chpf, Chpf2, Chpt1, Chrac1, Chrdl2, Chrm1, Chrm3, Chrm5, Chrna4, Chst1, Chst7, Chtf8, Chtop, Chuk, Churc1, Ciao1, Ciao2a, Ciao2b, Ciao3, Ciapin1, Ciart, Cib1, Cic, Cidea,
Cidec, Cilk1, Cimap3, Cimip3, Cimip5, Cinp, Cipc, Cirbp, Cirsr, Cisd1, Cisd2, Cisd3, Cish, Cit, Cited2, Cited4, Ciz1, Ckap2, Ckap2l, Ckb, Cklf, Ckmt1, Cks1b, Cks2, Clasp1,
Clasrp, Clca2, Clcc1, Clcn2, Clcn3, Clcn4, Clcn6, Clcn7, Clcnka, Clcnkb, Cldn12, Cldn2, Cldn22, Cldn23, Cldn3, Cldn4, Cldn7, Cldn8, Clec12a, Clec2d, Clec2g, Clec4g, Clic1, Clic4, Clint1,
Clip1, Clip3, Clip4, Clk1, Clk2, Clk4, Cln3, Cln5, Cln6, Cln8, Clns1a, Clock, Clp1, Clpb, Clpp, Clptm1, Clptm1l, Clpx, Clspn, Clta, Cltb, Cltc, Clu, Cluh, Clybl,
Cma1, Cmas, Cmbl, Cmc1, Cmc2, Cmklr2, Cmpk1, Cmss1, Cmtm2a, Cmtm3, Cmtm4, Cmtm5, Cmtm6, Cmtm7, Cmtm8, Cmtr2, Cmya5, Cnbd2, Cnbp, Cndp2, Cnep1r1, Cnga3, Cnga4, Cngb1, Cnih4,
Cnksr1, Cnksr3, Cnnm2, Cnnm3, Cnnm4, Cnot1, Cnot10, Cnot11, Cnot12, Cnot2, Cnot3, Cnot4, Cnot6, Cnot6l, Cnot7, Cnot8, Cnot9, Cnp, Cnppd1, Cnpy2, Cnpy3, Cnpy4, Cnst, Cntd1, Cntfr,
Cntln, Cntnap1, Cntnap2, Cntrl, Coa3, Coa4, Coa5, Coa6, Coa8, Coasy, Cobll1, Cog1, Cog2, Cog3, Cog4, Cog5, Cog6, Cog7, Cog8, Coil, Col11a2, Col14a1, Col15a1, Col16a1, Col18a1,
Col1a1, Col23a1, Col25a1, Col26a1, Col27a1, Col28a1, Col4a5, Col6a3, Col6a6, Col9a1, Col9a2, Col9a3, Colgalt1, Commd1, Commd10, Commd1b, Commd2, Commd4, Commd5, Commd6, Commd7, Commd8, Commd9, Comtd1, Cop1,
Copa, Copb1, Copb2, Cope, Copg1, Cops2, Cops3, Cops4, Cops5, Cops6, Cops7a, Cops7b, Cops8, Cops9, Copz1, Coq10b, Coq2, Coq3, Coq4, Coq5, Coq6, Coq7, Coq8a, Coq8b, Coq9,
Coro1a, Coro1b, Coro1c, Coro2a, Coro7, Cotl1, Cox10, Cox11, Cox14, Cox15, Cox16, Cox17, Cox18, Cox19, Cox20, Cox4i1, Cox5a, Cox5b, Cox5b-ps, Cox6a1, Cox6b1, Cox6c, Cox7a1, Cox7a2, Cox7a2l,
Cox7b, Cox7c, Cox8a, Coxfa4, Cp, Cpa2, Cpap, Cpd, Cpeb2, Cpeb3, Cpeb4, Cped1, Cplane2, Cpne1, Cpne3, Cpq, Cpsf1, Cpsf3, Cpsf4, Cpsf4l, Cpsf6, Cpsf7, Cpt1c, Cptp, Cr1l,
Crabp2, Cracdl, Cracr2b, Cradd, Cramp1, Crat, Crb3, Crbn, Crcp, Creb1, Creb3, Creb3l1, Creb3l2, Creb3l4, Creb5, Crebl2, Crebrf, Crebzf, Creg1, Creld1, Creld2, Crem, Crim1, Crip1, Crip2,
Cript, Crisp4, Crispld2, Crk, Crkl, Crlf1, Crlf2, Crlf3, Crls1, Crnkl1, Crocc, Crocc2, Crppa, Crtc2, Crxos, Cry1, Cry2, Cryab, Cryba4, Crybb1, Crybg2, Cryl1, Cryz, Cryzl1, Cryzl2,
Cs, Csdc2, Csde1, Cse1l, Csf1, Csf2rb, Csgalnact1, Csgalnact2, Csk, Csn1s1, Csn1s2a, Csn2, Csn3, Csnk1a1, Csnk1d, Csnk1e, Csnk1g1, Csnk1g2, Csnk1g3, Csnk2a1, Csnk2a2, Csnk2b, Cspg4b, Cspp1, Csrnp2,
Csrp1, Csrp2, Cst3, Csta3, Cstad, Cstb, Cstdc2, Cstdc5, Cstdc6, Cstf2, Cstf2t, Cstf3, Ctbp2, Ctbs, Ctc1, Ctcf, Ctdnep1, Ctdp1, Ctdsp1, Ctdsp2, Ctdspl2, Ctf1, Cth, Ctif, Ctla2b,
Ctnna3, Ctnnal1, Ctnnb1, Ctnnbl1, Ctnnd1, Ctns, Ctps1, Ctr9, Ctsa, Ctsb, Ctsc, Ctsd, Ctse, Ctsf, Ctsh, Ctsl, Ctso, Cttn, Cttnbp2, Cttnbp2nl, Ctu1, Ctxn1, Ctxnd1, Cuedc1, Cuedc2,
Cul1, Cul2, Cul3, Cul4a, Cul5, Cul7, Cul9, Cuta, Cutc, Cux1, Cux2, Cwc15, Cwc22, Cwc25, Cwc27, Cwf19l1, Cwf19l2, Cx3cl1, Cxcl1, Cxcl16, Cxcl17, Cxcl2, Cxcl3, Cxcl5, Cxcr4,
Cxxc1, Cxxc4, Cxxc5, Cyb561, Cyb561a3, Cyb561d1, Cyb561d2, Cyb5a, Cyb5b, Cyb5d1, Cyb5d2, Cyb5r1, Cyb5r2, Cyb5r3, Cyb5r4, Cyb5rl, Cybc1, Cycs, Cyfip1, Cyhr1, Cyld, Cym, Cyp1b1, Cyp24a1, Cyp2ab1,
Cyp2c50, Cyp2d10, Cyp2d11, Cyp2d34, Cyp2d40, Cyp2f2, Cyp2j6, Cyp2j9, Cyp2t4, Cyp39a1, Cyp3a57, Cyp46a1, Cyp4f13, Cyp4f16, Cyp4f17, Cyp4f40, Cyp4v3, Cyp51, Cyp7b1, Cyren, Cyrib, Cys1, Cyth1, Cyth2, Cyth3,
Cytip, D130052B06Rik, D16Ertd472e, D2hgdh, D3Ertd751e, D5Ertd579e, D630036H23Rik, D630039A03Rik, D830030K20Rik, D8Ertd738e, Daam1, Dab2, Dab2ip, Dach2, Dact2, Dact3, Dad1, Dag1, Daglb, Dalrd3, Dap, Dap3, Dapk1, Dapk3, Dapp1,
Dars2, Daxx, Dazap1, Dazap2, Dbf4, Dbi, Dbil5, Dbndd2, Dbnl, Dbp, Dbr1, Dbt, Dcaf1, Dcaf10, Dcaf11, Dcaf12, Dcaf13, Dcaf15, Dcaf17, Dcaf4, Dcaf5, Dcaf6, Dcaf8, Dcakd, Dcbld1,
Dcbld2, Dcdc2b, Dck, Dclk2, Dclre1a, Dclre1b, Dclre1c, Dcp1a, Dcp1b, Dcp2, Dcph1, Dcps, Dcst1, Dctn1, Dctn3, Dctn4, Dctn5, Dctn6, Dctpp1, Dcun1d1, Dcun1d3, Dcun1d4, Dcun1d5, Dcxr, Dda1,
Ddb1, Ddb2, Ddhd1, Ddhd2, Ddi1, Ddias, Ddit3, Ddit4, Ddo, Ddost, Ddr1, Ddrgk1, Ddt, Ddx1, Ddx10, Ddx11, Ddx17, Ddx18, Ddx19a, Ddx19b, Ddx20, Ddx21, Ddx23, Ddx24, Ddx25,
Ddx27, Ddx31, Ddx39a, Ddx39b, Ddx3x, Ddx41, Ddx42, Ddx46, Ddx47, Ddx49, Ddx50, Ddx51, Ddx52, Ddx54, Ddx55, Ddx56, Ddx59, Deaf1, Decr1, Decr2, Dedd, Dedd2, Def6, Defb1, Defb42,
Defb51, Degs1, Dek, Dele1, Dennd10, Dennd11, Dennd1a, Dennd1b, Dennd2b, Dennd2c, Dennd2d, Dennd3, Dennd4a, Dennd4b, Dennd4c, Dennd5a, Dennd6a, Denr, Depdc1a, Depdc1b, Depdc5, Depp1, Deptor, Dera, Derl1,
Derl2, Derl3, Derpc, Desi1, Desi2, Det1, Deup1, Dexi, Dffa, Dffb, Dgat1, Dgat2, Dgcr6, Dgcr8, Dgka, Dgkd, Dgkh, Dgki, Dgkz, Dglucy, Dguok, Dhcr24, Dhcr7, Dhdds, Dhfr,
Dhodh, Dhps, Dhrs11, Dhrs13, Dhrs7, Dhrs7b, Dhx15, Dhx16, Dhx29, Dhx30, Dhx32, Dhx33, Dhx34, Dhx35, Dhx36, Dhx37, Dhx38, Dhx40, Dhx58, Dhx8, Dhx9, Diaph1, Diaph2, Diaph3, Dicer1,
Dido1, Dimt1, Dio2, Dip2a, Dip2b, Dip2c, Dipk2a, Dis3, Dis3l, Dis3l2, Disc1, Disp1, Dixdc1, Dkc1, Dkkl1, Dlat, Dlc1, Dld, Dlec1, Dleu7, Dlg1, Dlg3, Dlgap3, Dlgap4, Dlgap5,
Dlx1, Dlx4, Dmac1, Dmac2, Dmap1, Dmbt1, Dmkn, Dmtf1, Dmwd, Dmxl1, Dnaaf1, Dnaaf10, Dnaaf19, Dnaaf3, Dnaaf4, Dnaaf5, Dnah11, Dnah12, Dnah17, Dnah3, Dnah6, Dnai1, Dnai2, Dnai3, Dnai4,
Dnai7, Dnaja1, Dnaja3, Dnajb1, Dnajb11, Dnajb12, Dnajb13, Dnajb14, Dnajb2, Dnajb4, Dnajb5, Dnajb6, Dnajb9, Dnajc1, Dnajc10, Dnajc11, Dnajc12, Dnajc14, Dnajc15, Dnajc16, Dnajc17, Dnajc19, Dnajc2, Dnajc21, Dnajc24,
Dnajc25, Dnajc28, Dnajc3, Dnajc30, Dnajc4, Dnajc5, Dnajc5b, Dnajc6, Dnajc7, Dnajc8, Dnajc9, Dnal1, Dnal4, Dnali1, Dnase1l1, Dnase1l2, Dnase2a, Dnd1, Dnhd1, Dnlz, Dnm1, Dnm1l, Dnm2, Dnm3, Dnmt1,
Dnmt3a, Dnmt3b, Dnpep, Dnph1, Dnttip1, Dnttip2, Doc2b, Dock1, Dock10, Dock3, Dock4, Dock7, Dock8, Dock9, Dohh, Dok1, Dok2, Dok4, Dolk, Dolpp1, Donson, Dop1a, Dop1b, Dot1l, Dpagt1,
Dpcd, Dpf1, Dpf2, Dpf3, Dph1, Dph2, Dph3, Dph5, Dph6, Dph7, Dpm1, Dpm2, Dpm3, Dpp3, Dpp4, Dpp7, Dpp8, Dpp9, Dppa1, Dpy19l1, Dpy19l3, Dpy19l4, Dpysl2, Dpysl3, Dr1,
Dram1, Dram2, Drap1, Drc1, Drc10, Drc2, Drc3, Drc7, Drc8, Drd1, Drg1, Drg2, Drosha, Dscc1, Dse, Dsel, Dsg2, Dsn1, Dst, Dstn, Dstyk, Dtd1, Dtd2, Dtl, Dtna,
Dtnb, Dtwd1, Dtwd2, Dtx2, Dtx3, Dtx3l, Dtx4, Dtymk, Duox2, Duoxa1, Duoxa2, Dus1l, Dus2, Dus3l, Dus4l, Dusp1, Dusp10, Dusp11, Dusp12, Dusp13, Dusp14, Dusp15, Dusp16, Dusp18, Dusp19,
Dusp23, Dusp26, Dusp3, Dusp4, Dusp5, Dusp6, Dusp7, Dusp8, Dut, Dux, Dvl1, Dvl2, Dvl3, Dxo, Dym, Dync1h1, Dync1i2, Dync1li1, Dync2h1, Dync2i1, Dynll1, Dynll2, Dynlrb1, Dynlrb2, Dynlt1,
Dynlt2b, Dynlt4, Dyrk1a, Dyrk1b, Dyrk3, Dysf, Dzank1, Dzip3, E030030I06Rik, E130208F15Rik, E2f1, E2f3, E2f4, E2f5, E2f7, E2f8, E4f1, Eaf1, Eaf2, Eapp, Ears2, Ebag9, Ebf2, Ebf3, Ebna1bp2,
Ebp, Ecd, Ece1, Ece2, Ecel1, Ech1, Echdc1, Echs1, Eci1, Eci2, Eci3, Ecm1, Ecpas, Ecscr, Ect2, Edar, Edc4, Edem1, Edem2, Edem3, Edf1, Edn2, Ednra, Edrf1, Eea1,
Eed, Eef1a1, Eef1akmt1, Eef1akmt2, Eef1akmt4, Eef1b2, Eef1d, Eef1e1, Eef1g, Eef2, Eef2k, Eef2kmt, Eefsec, Eeig1, Eeig2, Eepd1, Efcab11, Efcab12, Efcab14, Efcab3, Efcab7, Efemp2, Efhd2, Efna1, Efna4,
Efnb1, Efr3a, Efr3b, Efs, Eftud2, Egf, Egfr, Egln1, Egln2, Egln3, Egr1, Egr2, Ehbp1, Ehd1, Ehd3, Ehd4, Ehf, Ehhadh, Ehmt1, Ehmt2, Ei24, Eid1, Eif1, Eif1a, Eif1ad,
Eif1b, Eif2a, Eif2ak1, Eif2ak2, Eif2ak3, Eif2b1, Eif2b2, Eif2b3, Eif2b4, Eif2b5, Eif2d, Eif2s1, Eif2s2, Eif2s3x, Eif3a, Eif3b, Eif3c, Eif3d, Eif3e, Eif3f, Eif3g, Eif3h, Eif3i, Eif3j1, Eif3k,
Eif3l, Eif3m, Eif4a1, Eif4a2, Eif4a3, Eif4b, Eif4e, Eif4e2, Eif4e3, Eif4ebp2, Eif4g1, Eif4g2, Eif4h, Eif5, Eif5a, Eif5b, Eif6, Eipr1, Elac1, Elac2, Elapor1, Elavl1, Elf1, Elf2, Elf3,
Elf4, Elf5, Elk1, Elk3, Elk4, Ell, Ell2, Ell3, Elmo1, Elmo2, Elmo3, Elmod2, Elmod3, Eloa, Elob, Eloc, Elof1, Elovl1, Elovl5, Elovl6, Elp1, Elp2, Elp3, Elp4, Elp5,
Elp6, Emc1, Emc10, Emc2, Emc3, Emc4, Emc6, Emc7, Emc8, Emc9, Emd, Eme1, Eme2, Emg1, Emilin1, Eml2, Eml4, Eml6, Emp1, Emp2, Emsy, Emx2, Enc1, Endod1, Endog,
Endou, Endov, Eng, Engase, Enkd1, Enkur, Eno1, Enoph1, Enox2, Enpp3, Enpp4, Ensa, Enthd1, Entpd1, Entpd2, Entpd5, Entpd7, Entpd8, Entr1, Eny2, Eogt, Ep300, Ep400, Epas1, Epb41,
Epb41l1, Epb41l2, Epb41l4b, Epb42, Epc1, Epcam, Epdr1, Epg5, Epha2, Epha4, Epha7, Epha8, Ephb1, Ephb2, Ephb3, Ephb4, Ephx3, Ephx4, Epm2aip1, Epn1, Epn2, Epn3, Epo, Epop, Eprs1,
Eps15, Eps15l1, Eps8, Eps8l1, Eps8l2, Epsti1, Eral1, Erap1, Erbb2, Erbin, Erc1, Ercc1, Ercc2, Ercc3, Ercc4, Ercc5, Ercc6l2, Erfe, Erg28, Ergic1, Ergic2, Erh, Eri1, Eri2, Eri3,
Erich5, Erlec1, Erlin1, Erlin2, Erln, Ermp1, Ern1, Ero1a, Erp29, Erp44, Errfi1, Esco1, Esco2, Esd, Esf1, Esm1, Espl1, Esr1, Esr2, Esrp1, Esrp2, Esrra, Esrrg, Ess2, Esyt1,
Esyt2, Esyt3, Etaa1, Etf1, Etfa, Etfb, Etfbkmt, Etfdh, Etfrf1, Etl4, Etnk1, Ets1, Ets2, Etv1, Etv3, Etv4, Etv5, Etv6, Eva1a, Eva1b, Eva1c, Evc2, Evi5, Evi5l, Ewsr1,
Exd1, Exd2, Exo1, Exo5, Exoc1, Exoc2, Exoc3, Exoc4, Exoc5, Exoc7, Exoc8, Exosc1, Exosc2, Exosc3, Exosc4, Exosc5, Exosc8, Exosc9, Exph5, Ext1, Ext2, Extl1, Extl2, Extl3, Eya2,
Ezh1, Ezh2, F3, F8, F8a, Fa2h, Faap100, Faap20, Faap24, Fabp12, Fabp3, Fabp5, Fadd, Fads2, Faf1, Fah, Fahd1, Fahd2a, Faim, Fam107a, Fam107b, Fam110a, Fam111a, Fam114a1, Fam114a2,
Fam117a, Fam117b, Fam120a, Fam120b, Fam120c, Fam131a, Fam131b, Fam133b, Fam13a, Fam13b, Fam149b, Fam151b, Fam161a, Fam161b, Fam162a, Fam167b, Fam168a, Fam168b, Fam174a, Fam174c, Fam178b, Fam180a, Fam185a, Fam186b, Fam193a,
Fam193b, Fam204a, Fam20a, Fam20c, Fam216a, Fam219a, Fam219b, Fam220a, Fam221a, Fam222a, Fam222b, Fam227a, Fam227b, Fam228a, Fam228b, Fam229b, Fam234a, Fam241a, Fam32a, Fam3b, Fam3c, Fam3d, Fam43a, Fam50a, Fam50b,
Fam53a, Fam53b, Fam53c, Fam72a, Fam76a, Fam76b, Fam89b, Fam8a1, Fam90a1b, Fam98a, Fam98b, Fam98c, Fan1, Fanca, Fancb, Fancc, Fancd2, Fance, Fancf, Fancg, Fanci, Fancl, Fancm, Far1, Farp1,
Farp2, Fars2, Farsa, Farsb, Fas, Fasn, Fastk, Fastkd1, Fastkd2, Fastkd3, Fastkd5, Fat1, Fat4, Fate1, Fau, Fbf1, Fbh1, Fbl, Fblim1, Fbp2, Fbrsl1, Fbxl12, Fbxl13, Fbxl14, Fbxl15,
Fbxl17, Fbxl18, Fbxl19, Fbxl3, Fbxl4, Fbxl6, Fbxl7, Fbxl8, Fbxl9, Fbxo10, Fbxo11, Fbxo16, Fbxo21, Fbxo22, Fbxo24, Fbxo25, Fbxo28, Fbxo30, Fbxo31, Fbxo33, Fbxo34, Fbxo36, Fbxo38, Fbxo4, Fbxo42,
Fbxo43, Fbxo45, Fbxo46, Fbxo47, Fbxo48, Fbxo5, Fbxo6, Fbxo7, Fbxo8, Fbxo9, Fbxw10, Fbxw11, Fbxw17, Fbxw2, Fbxw4, Fbxw7, Fbxw8, Fbxw9, Fcer1g, Fcf1, Fcgbp, Fcgr2b, Fcgr3, Fcgrt, Fcho2,
Fchsd1, Fchsd2, Fcmr, Fcna, Fcrl1, Fcrl2, Fcrl6, Fcrlb, Fcsk, Fdft1, Fdps, Fdx1, Fdx2, Fdxacb1, Fdxr, Fem1a, Fem1b, Fem1c, Fen1, Fer, Fermt1, Fermt3, Ferry3, Fes, Fev,
Fez2, Fezf1, Fgd1, Fgd2, Fgd3, Fgd4, Fgd5, Fgd6, Fgf1, Fgf15, Fgfr1, Fgfr1op2, Fgfr2, Fgfr3, Fgfr4, Fggy, Fgl2, Fgr, Fh1, Fhad1, Fhdc1, Fhip1b, Fhip2a, Fhit, Fhl5,
Fhod3, Fibp, Fig4, Fignl1, Fimp1, Fip1l1, Fis1, Fitm2, Fiz1, Fkbp14, Fkbp15, Fkbp1a, Fkbp2, Fkbp3, Fkbp4, Fkbp5, Fkbp7, Fkbp8, Fkbp9, Fkbpl, Fktn, Flad1, Flcn, Flna, Flnb,
Flot1, Flrt3, Flt1, Flt3l, Flvcr1, Flvcr2, Flywch1, Flywch2, Fmc1, Fmn1, Fmnl3, Fmo1, Fmo2, Fmo5, Fmr1, Fn3k, Fnbp1, Fnbp1l, Fnbp4, Fndc1, Fndc11, Fndc3a, Fndc3b, Fndc7, Fnip1,
Fnip2, Fnta, Fntb, Focad, Folr1, Fos, Fosl1, Fosl2, Foxa1, Foxa3, Foxc1, Foxc2, Foxd2, Foxj1, Foxj2, Foxj3, Foxk1, Foxm1, Foxn2, Foxn3, Foxn4, Foxo3, Foxo6, Foxp1, Foxp4,
Foxred1, Fpgs, Fpgt, Fra10ac1, Fras1, Frat1, Frat2, Frg1, Frg2f1, Frk, Frmd4a, Frmd4b, Frmd6, Frmd8, Frmpd1, Frs2, Frs3, Fry, Fryl, Frzb, Fsbp, Fscn1, Fscn2, Fscn3, Fstl3,
Ftl1, Fto, Ftsj1, Fubp1, Fubp3, Fuca2, Fundc1, Fundc2, Fuom, Furin, Fus, Fut10, Fut4, Fut8, Fuz, Fv1, Fxn, Fxr1, Fxr2, Fxyd2, Fxyd3, Fyb1, Fyco1, Fyn, Fyttd1,
Fzd1, Fzd2, Fzd4, Fzd5, Fzd6, Fzd7, Fzd8, G2e3, G3bp1, G3bp2, G430095P16Rik, G6pc3, Gabarap, Gabarapl1, Gabarapl2, Gabbr1, Gabpa, Gabpb1, Gabpb2, Gabrp, Gadd45a, Gadd45b, Gak, Gal3st4, Galc,
Gale, Galk1, Galk2, Galns, Galnt1, Galnt10, Galnt11, Galnt15, Galnt18, Galnt2, Galnt3, Galnt4, Galnt5, Galnt7, Galntl6, Galr3, Galt, Gamt, Gan, Ganc, Gap43, Gapdh, Gapt, Gapvd1, Gar1,
Garem1, Garin1b, Garin5a, Garnl3, Garre1, Gars1, Gart, Gas1, Gas2, Gas2l1, Gas2l3, Gas7, Gask1b, Gata3, Gata3un, Gatad1, Gatad2a, Gatad2b, Gatb, Gatc, Gatd1, Gatd3a, Gba1, Gba2, Gbe1,
Gbgt1, Gbp2, Gbp4, Gbp5, Gbp6, Gbp7, Gbp8, Gbp9, Gca, Gcat, Gcc1, Gcc2, Gcdh, Gcfc2, Gchfr, Gck, Gclc, Gclm, Gcn1, Gcnt1, Gcnt2, Gcsh, Gda, Gdap1l1, Gdap2,
Gdf5, Gdf9, Gdi2, Gdpd1, Gdpd2, Gdpd5, Gdpgp1, Gemin4, Gemin6, Gemin7, Gemin8, Gen1, Get1, Get3, Get4, Gfap, Gfer, Gfm1, Gfm2, Gfod1, Gfod2, Gfpt1, Gfus, Gga1, Gga2,
Gga3, Ggact, Ggct, Ggcx, Ggn, Ggnbp1, Ggnbp2, Ggps1, Ggt1, Ggt6, Ggt7, Ggta1, Ghdc, Ghitm, Ghr, Ghrh, Gid4, Gid8, Gigyf2, Gimap8, Gimap9, Gin1, Gins1, Gins2, Gins3,
Gins4, Gipc1, Gipc2, Git1, Git2, Gja1, Gja5, Gjb1, Gjb2, Gjb3, Gjc2, Gje1, Gk, Gk5, Gla, Glb1l, Glce, Gle1, Glg1, Gli1, Glipr1, Glipr2, Glis2, Glis3, Glmn,
Glmp, Glod4, Glrb, Glrx, Glrx2, Glrx3, Glrx5, Gls, Gls2, Glt28d2, Glt6d2, Glt8d1, Glt8d2, Glud1, Glul, Glycam1, Glyr1, Gm10271, Gm10309, Gm10384, Gm10447, Gm10549, Gm10642, Gm10644, Gm10715,
Gm10717, Gm10718, Gm10719, Gm10720, Gm10722, Gm10778, Gm10800, Gm10801, Gm10840, Gm10912, Gm10941, Gm10961, Gm10964, Gm11042, Gm11168, Gm11175, Gm12185, Gm12258, Gm12353, Gm13030, Gm13547, Gm14443, Gm15557, Gm16253, Gm17364,
Gm17535, Gm19684, Gm20390, Gm20422, Gm20431, Gm20441, Gm20449, Gm20458, Gm20479, Gm20503, Gm20517, Gm20521, Gm20547, Gm20695, Gm20696, Gm20708, Gm20715, Gm21738, Gm21969, Gm21974, Gm21981, Gm21983, Gm21985, Gm21992, Gm2237,
Gm26566, Gm26920, Gm26938, Gm26965, Gm27021, Gm27029, Gm27235, Gm28036, Gm28041, Gm28042, Gm28043, Gm28044, Gm28047, Gm28051, Gm28539, Gm28557, Gm28778, Gm2888, Gm2897, Gm29094, Gm29394, Gm29427, Gm29609, Gm2a, Gm3002,
Gm3086, Gm3336, Gm3468, Gm3604, Gm3625, Gm37240, Gm3752, Gm42688, Gm42791, Gm42878, Gm42906, Gm42957, Gm43302, Gm43552, Gm43738, Gm44503, Gm49342, Gm49486, Gm49948, Gm5134, Gm5148, Gm527, Gm5431, Gm5444, Gm5447
